Set: positive regulation of transport (GO:0051050)
Species: Caenorhabditis elegans
Database: WormEnrichr library GO Biological Process GeneRIF Predicted zscore
Set type: genes predicted for the term from their co-expression with genes already linked to it

Genes (200):
aat-5, abts-3, ace-2, aex-3, aexr-3, amt-3, atln-2, B0546.3, bam-2, bar-1, bug-1, C03H5.6, C26D10.6, C34F6.10, C44H9.5, cab-1, camt-1, cca-1, ccb-1, cccp-1, cdka-1, ceh-18, cest-19, cest-26, cha-1,
ckr-2, clh-2, clip-1, clp-4, cpna-5, crim-1, daf-4, daf-5, dgk-1, dgk-3, dgk-5, DH11.5, dkf-2, dlk-1, dmsr-1, dmsr-8, dop-2, dop-5, dyn-1, eat-4, egl-10, egl-19, egl-2, egl-21, egl-8,
F10E7.9, F19C6.3, F21D12.3, F28C1.3, F28E10.1, F32B5.7, F46G10.2, F54G2.1, fbxl-1, fmil-1, frm-3, gap-1, gar-1, gar-2, gbb-1, gbb-2, gcy-28, gem-1, glb-25, glc-3, glt-4, gnrr-4, gpa-7, gpcp-1, grk-2,
H10E21.5, hda-4, hif-1, ida-1, ilcr-1, inx-1, ist-1, jip-1, jph-1, K05F1.6, kcc-2, kcnl-1, kin-1, kin-2, kin-29, klp-4, kvs-3, lev-10, lfi-1, lgc-39, lgc-50, lgc-56, lim-9, lin-14, lin-18,
lin-59, M02E1.1, madf-9, marc-5, mca-3, mef-2, mfsd-6, mgl-2, mgl-3, mig-39, mpz-1, nca-2, ncr-1, ncx-4, nep-11, nep-21, nep-26, nfki-1, nhr-1, nhr-88, nlp-14, nlp-8, npr-28, nrsn-1, nrx-1,
olrn-1, pde-1, pde-3, pde-4, pde-6, pdfr-1, pef-1, pghm-1, pitp-1, pkc-1, plc-1, pll-1, prhg-1, ptl-1, ptp-3, qui-1, rab-3, rbc-1, rbf-1, rgs-6, rimb-1, rpm-1, rpy-1, rskn-2, saeg-1,
seb-3, shl-1, sipa-1, slo-1, slo-2, sma-9, sul-2, syd-1, T01E8.1, T12A7.2, T13H5.1, T28D6.5, tax-6, tbc-8, tom-1, tpa-1, tps-1, trk-1, trp-1, trp-2, twk-2, twk-7, unc-1, unc-10, unc-103,
unc-104, unc-13, unc-14, unc-16, unc-2, unc-31, unc-36, unc-41, unc-43, unc-49, unc-53, unc-64, unc-7, unc-73, unc-77, unc-79, unc-80, unc-9, unk-1, W05H12.1, wdfy-3, xbx-5, Y54G2A.26, Y71G10AR.4, ZC581.9
